Metastatic Carcinoma to the Uterine Cervix
Homo sapiens, DisGeNET, all sources

UMLS: C0278584
Class: Neoplastic Process

Score below 0.1, mostly text-mined (15):
CDKN3, ERCC1, CCN1, ME1, VEGFA, KL, TRIM28, SEMA4D, OLFM4, FOXP3, VPS53, ST20, MIR200B, MIR23A, MIR944
